Organism: Schizosaccharomyces pombe
Source: PomBase single-locus phenotype annotations

Genes whose perturbation gives this phenotype (1):
- qns1 (glutamine-dependent NAD(+) synthetase): qns1+ (wild_type, Knockdown, Enzyme assay data) PMID:39378339

Phenotype: increased cellular nicotinic acid adenine dinucleotide level
A cell phenotype observed in the vegetative growth phase of the life cycle in which the amount of nicotinic acid adenine dinucleotide measured in a cell is higher than normal.
Identifier: FYPO:0008444
Synonyms: increased cellular NaAD level
Parent terms: is a increased level of substance in cell during vegetative growth
